Organism: Drosophila melanogaster
Source: Gene Ontology annotations
Aspect: biological process
Evidence codes: IBA biological aspect of ancestor; IDA direct assay; IEA electronic annotation; ISS sequence or structural similarity

Genes annotated directly (2):
- bwa (brain washing): involved in, IDA PMID:20112046; ISS; IBA
- CDase (Ceramidase): involved in, IDA PMID:12153720; IEA; IBA

Further genes annotated to more specific terms (3):
- CG33090 (uncharacterized protein)
- Gba1a (Glucocerebrosidase 1a)
- Gba1b (Glucocerebrosidase 1b)

GO term: ceramide catabolic process
The chemical reactions and pathways resulting in the breakdown of ceramides, any N-acetylated sphingoid.
Identifier: GO:0046514
Synonyms: ceramide breakdown; ceramide catabolism; ceramide degradation
Parent terms: is a ceramide metabolic process; is a sphingolipid catabolic process
Child terms with annotated genes: glycosylceramide catabolic process (3)
